Set: PC(20:0/22:1(13Z))
Species: Homo sapiens
Database: Harmonizome dataset HMDB Metabolites of Enzymes
Link: http://www.hmdb.ca/metabolites/HMDB08283
Set type: metabolite
Association: protein-metabolite associations by manual literature curation
Measurement: association by literature curation

Genes (77):
ARFGAP1, PLA2G4A, PLA2G4B, APOA5, PLA2G2C, PLSCR1, ATP8B3, PLA2G15, PEBP1, PLSCR5, ATP8A2, ATP10D, LRAT, ATP10B, PCYT1B, PLA2G10, PLSCR4, PITPNA, PITPNM3, PITPNM2, LPCAT2, PLA2G4F, PLA2G2E, ATP11B, LYPLA1,
PLA2G12B, PLA2G5, PLA2G4D, PLSCR2, PLA2G3, PLB1, SGMS2, ATP8A1, CHPT1, ATP10A, PITPNM1, CHKA, PLA2G2D, PLTP, SCGB1A1, PLA2G1B, BDH1, PLD4, PLD1, MOGAT2, ATP8B2, ABCB4, ATP9A, PTDSS1, CEPT1,
ATP11A, PLSCR3, PCTP, LPCAT3, PLA2G6, PLA2G4C, PNPLA6, PCYT1A, LYPLA2, CLC, PLCD3, PLD3, LCAT, PEBP4, SGMS1, ATP8B1, PLA2G2A, PITPNB, PLD2, PEMT, PLA2G4E, PLD6, PLA2G12A, PLA2G2F, ATP8B4,
ATP11C, LPCAT1
